# ATRX (ATRX chromatin remodeler) (part 2 of 2)

Organism: Homo sapiens
Source: GTRD 20.06
Method: at least one ChIP-seq meta-cluster of the factor in the promoter, -1000 to +100 bp from the transcription start site

Bound genes, continued:
VPS37B, MND1, TPRKB, IBA57-DT, ZNF438, PROS1, TOMM7, MAML3, PKN1, ST20, RINT1, ENSG00000244879, PKD1P6, ABCF2, ATP6V1A, ASB1, PRSS12, GRAMD1C, SNF8, SMIM10, TRIM69, AAAS, THAP12, ZNF670-ZNF695, USP24,
NR2C2, MYPOP, DENND4A, ENSG00000214189, GTF2B, MIR1302-3, ZNF442, SNAP25-AS1, ARHGAP31-AS1, ZBTB8A, AKT1S1, EXOSC3, CCT5, RNU6-718P, AC009133.2, TLE1, ENSG00000237980, SLC29A4, BORCS8, AC010319.3, ACO1, SAMD4B, NR6A1, PRDM11, FAM151B-DT,
TMX4, EXOC5, NFXL1, RNA5SP378, PHF21A, SLC15A4, KLHL22, LDLRAD3, CCDC107, LUCAT1, TBC1D22A, AGBL5, ENSG00000267280, NOL4L, SNHG20, OCEL1, KLC1, FAM228B, YPEL1, SNX13, ZNF302, XTBD1, TLN2, MINDY2, MYL12B,
ARFGEF2, LAMTOR5-AS1, OCIAD1, SNORA14B, LINC01569, POPDC1, ACSL4, SUCLG2, CLIC1, ZNF25, PPP2CB, AC083880.1, ATMIN, ENSG00000272647, RN7SL824P, CRISPLD1, FBF1, CTU2, NDRG1, CDYL-AS1, RASL11B, C4orf46, FEM1B, NAA30, AP001107.3,
DYNC2I1, TYW3, AC016590.1, SEZ6, TBXAS1, TMEM64, RSPRY1, QSOX1, LRRC42, ECH1, ARMC10, PTDSS1, ENSG00000267265, PCBP3, ZNF687-AS1, COQ2, KCNIP2, SBDSP1, MAP3K8, ACACA, HNRNPDL, SRFBP1, ENSG00000261459, XKR9, AC097724.1,
PDZPH1P, NBEAL1, ZNF426-DT, AL596094.1, LOC124900275, SHQ1, KPNB1, ENSG00000261485, ENSG00000258186, AL049812.2, ENSG00000260742, CCPG1, PRKAA1, DNMT3A, AL109945.1, PPAN, DDX55, HES1, MEF2D, MRPL58, TTC39C, EFR3B, NKILA, MYORG, SKIDA1,
DEPDC1B, MIR1538, ENSG00000258982, INO80B-WBP1, LINC02475, LMLN, CDC7, BCAN-AS2, NUDC, TRIM26, PMS2CL, SAXO6, ZNF816, SLC41A2, KLHL12, MAPKAPK5, SNHG4, LIN28B-AS1, TBCB, PLBD2, FEM1A, CDKN1A, AC023300.1, SPAG7, ASH1L,
SVOP, MIDEAS, KLHDC10, SP3, NLRP1, CARHSP1-DT, PIP4K2B, CRIP2, AC067750.1, EP300-AS1, ENSG00000259867, AUTS2, TFDP1, ENSG00000255921, ZNF235, TMT1A, IER2, TMEM231, SPSB4, CCNK, SH2D6, CACNA1G, FLOT1, SOS1, LINC01266,
GET4, RBPJ, ANP32A, PCGF3, NDC1, AC073957.2, AKR1B1, UBE2L5, ANKRD10, KLF6, ENSG00000261220, PIGO-AS1, PRRC2B, CLIP3, ALG8, ZNF664, GAL3ST1, SCAMP5, ENSG00000224032, LMNA, NPEPPSP1, DBNL, RIC1, AGBL5-AS1, POPDC3,
DHX8, PLPP4, LOC124907725, MARK4, H2AZ2-DT, GOLM2, SCO2, NBN, ENSG00000279487, PPM1N, ZNRF1, AHDC1, TICAM1, MYO18B, ELF1, C1GALT1, ENSG00000276784, YKT6, FOSL2, ENSG00000267299, ATP7B, DHODH, IER3, CCDC90B, ATG10,
PTMA, CCDC91, HSPBP1, HDAC7, MT-TS1, PDE4D, DDC, UTP6, NEK7, MCM7, CENPL, LNPK, FGF9, DDHD2, SEC62, YBEY, RNF11, FAM86DP, ALAS1, CDK5R1, RDUR, LINC01600, CREBL2, ANKRD24, MIR4289,
BMS1, CZIB, ENSG00000233117, AC009093.2, PNPT1, RPL23AP82, STUB1, HMG20B, AK5, LMBRD1, AL023806.1, MVB12A, SMG7-AS1, MPC2, ENSG00000254779, INIP, LINC02709, PDIA4, NFATC4, CDIPT, ZNRF2, SHARPIN, SP4, MRC2, AC008734.2,
ENSG00000270761, TMEM169, ARFGAP2, TRIB1, PPFIA3, AC097532.2, TNIP2, LIN9, PHAX, TLR6, SIAH2, CTSB, BAK1, ZBED11, U2SURP, GTF3A, ECI2, B4GALT7, PSMD14, CRCP, ENSG00000269533, EFCAB14, ORAI1, TRIO, PIK3CD-AS2,
AC010198.1, CLTB, ZMYND11, RAB32, CENPM, TAB3, ZNF470-DT, RPL13, NCBP2, IGF2BP3, PDCL, MIA3, YLPM1, ENSG00000268230, SP1, DCTN6, RABL3, ZC3H15, RAP2B, WDR1, ANKRD13C-DT, SLC27A4, ENSG00000183308, SYP, ENSG00000227775,
PRAF2, FAM13C, NEDD1, SNAPC4, IFT122, ZNF605, AURKA, ATRN, ELP1, CYB5R4, STX18-AS1, TUBB2A, HERC2P2, GYG1, ZFX, ERF, UBE2D3, PPA1, DNTTIP1, SCHIP1, AL161937.1, SPATA2L, CAPZA1, METTL26, VPS37C,
ENSG00000268364, PCDHB3, ENSG00000177738, ST3GAL1, NAPA, IQGAP2, AL160291.1, TAB1, YME1L1, LIMS1, IL23A, KHSRP, LRP4-AS1, TSPAN10, ST8SIA4, BCAP29, SFXN1, CKAP2L, MLXIP, RASGEF1B, MIR212, AC091045.1, XRN1, PPP1R14B, RPS19,
HM13-IT1, RANBP6, MTIF2, RSL1D1, KITLG, MRPL48, ZSWIM6, ACVR1C, PHF1, LINC02843, CAPN14, SYTL1, MT2A, AL512288.1, LINC00853, NAALAD2, SNX9, PSMB6, CPSF1, GAPDH, TSR3, CEP83-DT, PRAG1, ANAPC7, PLCH1,
UBA52, ASTN2, RWDD3-DT, AGL, ENSG00000280440, NCOA7, APOL3, VPS28, AC008572.1, SEH1L, GSTP1, HOXD8, AP1AR, PRPF18, ZNF432, ENSG00000279840, OTUD4, ERC1, ACSF3, ELP2, SPRYD4, DBR1, PCNX4, JOSD2, MINCR,
ATOH8, MED1, USP19, ENSG00000261717, BRIP1, DUS3L, CCT8, ENSG00000256377, HADHB, SRSF3, SNX24, STARD10, MIR3190, VWA8-AS1, SOAT1, CATSPER2P1, PLCB4, VEGFB, PHF11, UBE2F-SCLY, MRPS33, C10orf88, SBNO1, TMEM42, AC114956.1,
XPR1, ENSG00000268870, LSS, RELT, MEGF9, DNAJC9-AS1, COMMD10, NOXO1, CDA, MPLKIP, UTP23, H2AC13, ZNF416, SNX27, TBCA, SMNDC1, NKD2, MSL2, WDR6, DKK3, PPP5D1P, CERS2, BCL2L13, ENSG00000279794, PABPC4L,
MRPL2, BRD4, MIR148B, AC006483.2, KRTAP2-5P, BCDIN3D-AS1, MRFAP1, ENSG00000256206, TRMU, PARP9, SEMA4C, MAN1A1, GOLGA3, BCL7C, AFAP1, PRKAG1, FCHO2, ETV2, SUMO2, Z99572.1, SLC9D1, OIP5-AS1, TOMM34, MCCC1, ZNF565,
CXADR, GADD45A, ZNF433-AS1, SCAND1, CFAP184, NKTR, PXK, DHFR2, SNAI2, TMEM91, ENSG00000218586, URB2, ATAD2B, EPB41L2, PARP12, ENSG00000261575, ENSG00000255198, ZDHHC20, AC134772.1, SELENOOLP, ITGA1, AC012307.1, ENSG00000238287, CAPRIN2, ITGB4,
BRD2, ENSG00000272273, AC018558.2, LINC02684, ARL5A, NDUFAF7, DBF4, RSBN1, SMG6, DDX11L10, ENSG00000264538, AC074138.1, CFAP96, ENSG00000279613, DNAJB12, LTBP3, CYTH1, RNF139, TOMM20L, GCLC, PYCR2, DYNLRB2, TXNDC15, USP3, DCAF7,
AC009403.2, USP46-DT, ENSG00000234509, GUSBP2, ENSG00000260281, AUNIP, STAU1, AFG3L2, RELL1, RPS23, SPHK2, AP2B1, AC093512.1, EFCAB13, ENSG00000230570, PPP2R5E, NPRL2, IFT88, CATSPERE, JUND, AC125613.1, XPO7, GSPT1, TEX10, FRMD8,
ENSG00000265257, MED13L, SLC30A5, TMEM242, ZNF286A, AL392172.1, LOC101926907, ENSG00000255507, ADGRB3, TBC1D19, LRRN1, RHOQ, MYG1-AS1, ENSG00000196951, CSRP2, STC2, UBR1, USP2-AS1, ENSG00000276116, DNPEP-AS1, DMXL1, GATAD1, AC145207.7, NEURL3, GPHN,
ENSG00000273084, CASP7, SEC23A, ATP5PD, THADA, MT-TA, TFPT, MSX2, ARFGAP3, SPESP1, KDM3A, RNU7-124P, IFNGR2, ENSG00000249085, ENSG00000166848, CANX, FBXO33, RNF139-DT, GPKOW, FBXL3, DHFR, TMEM98, STARD3, C8orf82, FAAH,
RSAD1, AL365436.2, LOC100289230, HDDC3, AC022154.1, AC132872.1, BET1L, RMP64, NUF2, AC007029.1, TRA2A, PAN2, ENSG00000204685, RNF220, MAP3K3, MIR924HG, VKORC1, MTSS2, TPM3, CNNM2, HES5, CUX1, WDR55, MIR5695, NKX6-1,
AC022509.4, ATPAF1, SMG1P5, ASCC3, AL136099.1, GNB5, ZNF486, ENSG00000265451, AL357314.1, CAMK2A, ZDHHC15, AC021188.1, OSBPL1A, CDK5RAP1, DNAAF19, TRMT112, MCEE, CYB5B, EWSR1, ENSG00000227799, DHDDS, KANSL3, RNU7-27P, SMIM7, TRIR,
CDC27, APEH, SEPTIN7, MIR625, AC093904.1, MT1X, BCOR, MAPK8, STK11, LRRC27, EXOC6, NMB, STAT1, ZNF655, ACADSB, ING1, HNRNPA2B1, SOX9, GRK4, LIN28B, ENSG00000154874, LOC107985020, FAM131B-AS2, MYL12-AS1, FAM230J,
SLC7A5P1, ENSG00000215154, LINC02412, ENSG00000274760, ATF7IP, KCTD18, RBMS3-AS3, VTA1, ENSG00000259164, TCP1, MRPL53, UBAP2, CARMIL3, TCAF1, CAMTA1, SAMD3, MT-TL1, AC243547.2, FNIP2, GLT8D2, TOB1-AS1, LINC02762, NDUFB11, DYNLL2-DT, ENSG00000279579,
ENSG00000239969, ZBTB45, RMP24, RTL5, ECPAS, HSPA6, SMG1P1, PIEZO2, ENSG00000144785, TRPA1, PICALM, COL6A1, SKP2, AC018653.1, RBM12, SNRPD3, KIF16B, RAB7A, ATP11A, RPL23A, EIF4G1, PELO-AS1, ENSG00000253364, COPS3, TTC3,
METAP2, ZNF765, ZNF398, ZSCAN12, ENSG00000218749, AFTPH, GARS1, TRPM3, NCAM1-AS2, SLC16A7, AC004825.2, TTL, RFT1, AC067930.1, CISD2, DDR2, RF02164, RGCC, RWDD1, CIB1, USP48, CRKL, ITGB8-AS1, SLC60A2-DT, PDCD6,
FBXO11, AXL, KCMF1, TRIM59, TUBA1B, RUSF1, MAP3K5, FMNL3, CDT1, ZNF451, HSPG2, ZRANB3, PRCD, FGFRL1, LINC00937, OAS3, AC004771.4, TYK2, ATP6V0D1-DT, NUP58, STRADA, EMC10, PEX12, RCOR3, GCSH,
TENT4A, AC245060.5, SKP1, ENSG00000225981, MIR7-3, PLEKHM3, TATDN3, ZNF236-DT, AC005523.1, INTS15, SLC41A3, SEC24A, DLEU2, ANKEF1, CAPN15, ZFAS1, SCRIB, EPS8, FASTK, ENSG00000130703, PLEKHG4, ADNP2, ABLIM2, CHD1, MRPS35,
MEX3A, MPDU1, POLR3GL, CCT7, ENSG00000238058, CAMK4, FRMD5, DLG4, PIGS, HSPH1, CHERP, GFER, TMEM116, EEF2K, PSMC2, PSMF1, SRP68, ZNF600, MIR1915, ZNF821, LHFPL5, SCAF11, NEK10, DLAT, SNU13,
HERC3, ZSWIM4, RNF216, MT-ATP6, HS6ST3, ENSG00000256861, PKIG, PIGO, TMEM200A, PCDHGC3, ZC2HC1C, VAMP8, ACTR8, PSMG1, SLIRP, PCBD2, AC121761.2, COX14, WWOX, TMEM135, APRT, GINS1, ANGPTL4, CDYL, KTI12,
ZBTB38, TAF5L, AC051619.4, PTPN23, PLS1, C19orf73, CSRP1, CDKL3, KALRN, MFSD12, MIR4757, UBE2L3, ZNF790, NME1, HEATR5A-DT, DNAL1, IMMP2L, APEX2, EEIG2, PICK1, ENSG00000257221, BUB3, FER, MICOS13, ATP10D,
NECTIN3, ADAM9, HECW2, NPHP3-AS1, SNORD84, ENSG00000240429, MECR, CSTF3, NDUFA10, ZNF148, HIRA, ASIC1, SF3B2, RAPGEF1, FAM20B, LTBP2, TXNDC9, KCNH1, CGB1, AC245014.1, NGFR, CD276, ENSG00000282996, USB1, LRRC4C,
ENSG00000256028, RCC1, SH3BP2, ENSG00000226965, NOC4L, TAMALIN, GTF3C4, ZFP36L1, ENSG00000260219, ADAP2, AC084018.1, ZNF816-ZNF321P, ZNF738, FAM161A, PRRC2A, RPL14, AC128687.2, NCAPG2, ZNF414, UGCG, ZNF793, JAK1, YAE1, FAAP20, AC074286.1,
SMG8, SLC38A2, FAM114A2, CHD4, KDM5B, SEPSECS, MARK2, GPBP1L1, RPL18, DYRK3, VIM, PTRH1, HIF1AN, BCL6B, SZRD1, NF2, MET, DDX23, UTP3, ASB6, TOR3A, MRPL9, AP3B1, BNIP3L, NSUN3,
SBF2-AS1, RALGDS, LONRF1, ENSG00000215067, ZEB1-AS1, SETD2, PHC2, LARS2, RAD54B, UBC, COX19, CCT4, CCDC78, ABCD3, C2orf92, EGFR, ACTN3, ENSG00000260430, RAD1, SFSWAP, GATAD2B, TUBE1, MSLNL, AUP1, SLC4A1AP,
STRA6, SMAD1, ENSG00000273472, RPL13A, RHBDD2, DOT1L, TTC21A, KNL1, CACNA2D1, ENSG00000232504, PLSCR1, ERCC1, TAF10, PLD6, IL17D, FNTB, RSRC2, HCFC2, USP11, MTHFD1LP1, BCKDK, VPS37D, TRIM7, SSH2, LMNB1-DT,
MAT2A, USP10, NOL3, HM13, SNORD54, TSEN34, SCAND3, ENSG00000224535, MIR3178, ENSG00000283352, FAN1, TM2D3, SLC39A6, AGAP2, DUSP23, IL6ST-DT, IDNK, DHRS4, PDE2A-AS1, P3H3, IKZF5, CNPPD1, MAX, MTHFD2, TIGD7,
MIR3613, HTRA2, LRRC8C-DT, ZNF763, ATXN2L, NOA1, ENSG00000251131, RBM10, CCDC80, LOC100505942, SLC19A2, SUGT1P4-STRA6LP-CCDC180, MCC, EEF2, UBXN4, IST1, ENSG00000280233, SEMA3A, DNAJB4, CAGE1, PITPNA, PARD3B, PLXNC1, AL162713.1, CDH18,
RN7SKP175, DDX51, AC009464.1, SOD2, MATN1-AS1, ENSG00000228624, TMEM161B-DT, KRR1, NEDD4L, GALNT12, MIB1, RARG, ENSG00000269859, LINC01089, RRAGC, PTBP3, CAPN2, UTP15, ZFP64, DEGS1, ZCCHC7, SNHG33, RPS29, ENSG00000064489, TVP23C-CDRT4,
TMEM214, NUDT4, ENSG00000283618, SLC25A32, ZNF610, POLE, TRAF7, DYNLT1, AL591848.3, MYO9A, TFB2M, ZMYM3, PLEKHG3, RABGAP1L-DT, SHROOM3, CAPN1-AS1, ATP2B1, CNTNAP5, NEAT1, NOD2, ZNF746, MMP11, MPC1, CREBBP, UBE2K,
FHL2, LINC02609, CCDC88B, ENOPH1, TBX3, RBM34, PHTF1, UCP2, CSNK2A1, HEATR5A, RBBP5, XPO6, SNX4, ENSG00000223478, AC027031.2, JADE1, CCNI, PSMD14-DT, SUGT1, FDFT1, SAR1B, AL049796.1, CHTF18, POMT2, CFLAR,
PHTF2, CFAP52, AP3S1, DDX11L5, LEO1, GPER1, AL121906.1, ENSG00000283635, GATAD2A, RANBP2, HARS2, RBSN, DST, KIF13A, HDAC1, DACH1, LRR1, DDAH1, CCDC149, PGBD5, LARP4B, DHRS7, ZNF141, POLR3C, ENSG00000223495,
STK40, TADA1, COBLL1, SNRPC, AQR, CYP1B1, RMDN2, ENSG00000280129, MFSD8, COX5A, MAP4K4, ENSG00000235354, ZNF880, ERICH6-AS1, ITGB8, GTF2H3, MTERF3, CDIN1, RPP14, GFRA3, JRKL, TIMP2, DHRS4L2, ZNF548, ACOT11,
LFNG, GPX1, BPHL, SPCS1, TARS2, ENSG00000169093, WIPI2, RBM33-DT, C1orf56, SDK1, GALK2, DUS2, ENSG00000230658, APBB2, TONSL, CYREN, AC092468.1, FOXJ2, GPR155, KMT2A, ZNF354C, RMND1, GEM, AC025580.3, GNPDA2,
RERE, ENSG00000272081, UGP2, ENSG00000254732, EFCAB11, TCEANC, CYBC1, FRMD6-AS1, RPL13P5, ABHD17B, SUCLG2-DT, AC093503.1, WDR7, ROCK1P1, AC073314.1, KDM1A, C1QTNF6, ALG2, MORC2, TAF9B, RNF103-CHMP3, RNVU1-2, NUDT21, KLHL8, PCID2,
LINC02356, RCE1, SF3A3, SRRM3, PPIG, HECA, UBE2I, CAV2-DT, MIR4539, ZNF652-AS1, IRX5, VPS26C, VPS54, NOP14, EBAG9, ENSG00000255835, TBC1D13, TLE6, FBXW2, VSNL1, POR, KAZALD1-DT, BOD1L1, EPOR, FTCD,
ZNF778-DT, ESR2, SPRYD7, POLE2, JRK, CRBN, CXorf58, RAD23A, TP53RK, CCDC186, SLC7A2, PLEC, PDIA6, ENSG00000231170, ENSG00000280187, MIR760, R3HDM2, CAPNS1, SPRY2, LOC105369885, ENSG00000257135, ENSG00000256591, ENSG00000246889, ATRX, TCTN1,
SUN1, MIR5188, CSTF3-DT, AC110769.2, RUSC1, MIR4273, PAXBP1-AS1, SSBP3P5, ZNF595, ENSG00000257433, SPATA33, MMP2, DDB2, DALRD3, SNRPN, EEA1, SQSTM1, EXOC6B, ENSG00000263212, TULP4, CCN5, MKLN1-AS, USP31, MIRLET7IHG, SEC24B-AS1,
ENSG00000181741, ST6GALNAC4, MT-CO2, NRAV, MAP3K12, AC016027.1, RNY4, ZNF584, TCF4, ENSG00000236617, ZNF268, RWDD3, PIP5K1A, PRDX5, NEMF, LOC100506235, AGGF1, FZD5, AC138932.2, CHN1, SGF29, ENSG00000260778, PDP1, NDUFV2, NFIA,
MAN1B1-DT, CPED1, PER2, MIR4734, OBSL1, BPGM, WRNIP1, INHA, PAWRP1, LINC00471, SEC61B, MVD, TRIM59-IFT80, JKAMP, ANKRD13D, DLC1, TRIM58, PTGDS, SRRT, TBX18, SMYD3, VIM-AS1, COX18, SLC25A4, POU2F2,
LACTB2, OPLAH, FAM76B, TMEM223, ENSG00000281501, CEP85, MGAT1, ZNF79, GADD45B, CA13, MFSD6, KCTD12, BARHL1, SLC25A39, AC004895.1, ZNF436-AS1, MGRN1, ENSG00000264070, LINC01192, TRMT11, GGA3, ZMYND8, PIK3CB, AARSD1, TRIM68,
AC078929.1, ENSG00000240875, PRELID3A, SPIN4, RETREG1, PPIA, BAG1, ENSG00000237753, RASGRF1, NUDT9, DDX39B, MIR1207, LINC01697, MBOAT1, IGDCC3, PRORSD1P, AC005520.5, POLM, RGS2, FKBP10, CPNE1, AC074032.1, SRI, DOK4, ATP8B3,
BNIP1, ENSG00000235910, HBQ1, REXO4, CNTD1, CENPT, STK32C, CNTNAP5-DT, MELK, TRAPPC3, JPX, INTS6-AS1, RPL7AP41, THAP3, SLC25A13, ENSG00000235084, EHMT1, PJA2, EI24, CLPB, NR1H2, ZNF232, CCSAP, LINC02018, ENSG00000204060,
NCAM2, PEBP1, RIC8A, DYNC1H1, MSANTD2-AS1, MISO1, LOC105376060, AC114271.1, ADAT2, CLCN7, FBLIM1, PLCD3, NIPBL, LINC01962, RNA5SP530, MYO18A, GSR, ARHGAP12, DEK, ENSG00000261071, BIVM, ITSN2, AGTRAP, ATF1, CYSTM1,
PVT1, TMEM219, HSPA9, CPLANE1, CBLN3, SPMIP8, MRPS2, B3GNT5, ZNF543, ABCB10, FAM171A2, MT-TN, MYO1C, RNF144A, SLC35B4, ZNF781, ENSG00000269473, CEP63, WASHC2A, STXBP1, ENSG00000256950, BBS9, GAS5, THAP1, ZNF48,
PELP1, TBL1X, ANKS1A, AC016738.1, LOC124900375, ZNF652, PIM3, ENSG00000271888, RFFL, LDAH, CHRAC1, TTLL4, AL133346.1, FAF1, CCDC175, NOS1AP, HMOX2, ASH2L, UGDH, OAZ2, H3C9P, MED15P5, DTX3L, ARL6IP5, TMTC4,
TGIF2, TRIAP1, TSSK3, KHK, SYNRG, ZNF536, ZNF70, SCAMP1-AS1, HOMER2, HSPE1, MICU3, TAF1C, MTREX, GABRA4, VSIG10, SNX16, PITPNC1, DECR2, ENSG00000280893, BDKRB2, MARCHF8, CNEP1R1, PCDH7, SDHAP3, ZNF274,
PARP1, ZFP28-DT, RPL27, BRF2, FNBP4, SOWAHC, TTC38, TP53, SACK1A, ENSG00000253553, ENSG00000280426, LINC01273, ENSG00000257800, POGK, CACNB2, ALMS1, CEP131, KCNH6, LRRC40, TSPAN31, UBA2, USP44, ENSG00000261813, KLHL27, TOB1,
C1QTNF2, MAPKAPK3, SSRP1, OST4, ZEB1, GTF3C6, DDX18, ZNF644, AC073283.2, ZNF682, MCUB, NRSN2-AS1, MIR1244-3, FBXO36, CDR2, AC211433.2, LAT2, APBB3, CCDC187, ABCC5, ETNK1, RRP1B, HACL1, CDC42BPA, POP4,
ARHGAP45, MGST3, FAM234B, DPH7, PI4K2B, ABCB6, TAF4, CDC37L1, ARGLU1, UBE2C, RPLP0P6, ZNF614, SLC25A36, EDRF1-DT, VPS33A, GIT2, GNAI1, ANKRD16, RAPGEFL1, ENSG00000213297, SPEG, IRF1, PSKH1, ENSG00000250343, SNX6,
ENSG00000213904, CLUL1, MIR100HG, LINC02361, INTS12, STYX, AC010907.2, ENSG00000213160, BPTF, MALRD1, TSC1, TMEM106C, ANKLE2, RXYLT1, SEC11A, RPP40, ALDH2, AC026803.2, NAALADL2, ACTN1, ZNF461, DVL2, ENSG00000283233, NR2F2, TM4SF19-AS1,
INTS9, ZNF341-AS1, ENSG00000271784, CPEB2, EPC1-AS1, NMRAL1, LOC105379327, ENSG00000278144, ENSG00000279753, RASA1, NOL9, CCS, ZKSCAN2, CLINT1, ENSG00000268107, PPP1R3E, GPR180, WDR11-DT, HAUS3, AC243585.2, TLE5, TECPR2, PCBP2, ITGA4, ENSG00000228782,
N4BP2, ACAD9, ENSG00000280987, ACTN4, MIR4515, LANCL2, TRUB2, IAH1, CYP46A1, KIF2C, PPP2R5B, NUP93-DT, ZBED8, SNHG17, SLC3A2, CDK5RAP2, RGL2, AP000769.2, CCDC112, SAYSD1, SNRPB, GCFC2, ANKRD52, USP8, ELF2,
DCAF17, ZBTB4, ENSG00000186448, SECISBP2L, PPP1R3C, NDUFC1, LMF2, GDF5, NFE2L2, ENSG00000256128, AC011586.1, RBM4B, FRG1-DT, PALLD, CSRNP1, WDR41, LINC02613, INPPL1, VANGL2, CDKN2D, FOXJ3, CDC42SE2, MASTL, GUSBP1, MKLN1,
ZNF573, STXBP3, DEPDC1, AC120024.1, RBM14, TMEM176A, NCDN, ENSG00000232944, TBC1D20, SENP5, ENSG00000250264, CHSY1, NBPF1, MIEN1, SPTBN4, ITGB1, RAPGEF5, TAF3, SEPTIN10, CD9, ENSG00000203321, GPBP1, MED8, MISP3, TEF,
ZNF582, LOC101929657, BCR, COA3, RHOT2, ZYG11B, AL139384.2, FNBP1, ENSG00000227141, MFAP3, HOOK2, AP1G1, AC254633.1, ENSG00000257252, TOP3B, TUBB4B, MXD3, DCUN1D2, MYO9B, MBD4, MYBL2, ENSG00000283108, ENSG00000198948, GATA4, PTPN9,
ASB8, NLGN2, TRPM7, ZNF700, HELLS, PALM, SLC71A1, ZFYVE1, LYRM9, FST, ENSG00000241690, MIF4GD-DT, SSBP1, SLC22A4, REV1, GGH, LOC105370103, PINX1, PXT1, RPUSD1, LEPROT, ZNF114, ENSG00000272410, MRPS6, NOP58,
AC011445.2, STAT3, TSN, MBNL2, FANCE, DCLRE1B, RBM15B, PTRH2, IRAK4, RBM28, STN1, ENSG00000269107, DOCK6, PDE4A, KTN1-AS1, LIMA1, KCTD2, AAK1, HMGN4, PPP3CB-AS1, ARAP1, UFL1, ZNF540, AL022396.1, EXOC2,
ATP9B, ENSG00000168852, TXNDC16, LOC105376892, SSH1, RNU6ATAC, NCOA1, MIR7-3HG, LRRC8C, RBCK1, LETMD1, WASHC3, AGK, ID3, ATP6V0D1, AC145285.2, C22orf46P, ZSCAN5A, AL355803.1, PARAIL, STAG1-DT, SYT17, CARF, SH3BGRL3, ENSG00000260213,
CCDC18, DYNC2I2, SAP30-DT, PPT1, MPV17L2, CFL1, HSF2BP, DPP8, MRPL35, ADCK1, TAOK3, ITPK1, ORMDL3, ANP32B, ARHGDIA, USP39, CHMP4A, ZNF561, BCL6, ENSG00000260352, TMEM237, BAZ2A, USP16, MTHFD2L, NR2F1-AS1,
ARNT, TNIP1, EPS15, ASL, PARP2, EML3, ZNF341, MAP3K2, CRK, BTRC, GEMIN7, C12orf75, PCTP, COMT, NEMP2-DT, TAF6L, COX6A1, ENSG00000255966, GLIPR1L2, ALKBH1, RNF6, LOC105372705, MYADM, CCZ1, PDS5B,
MT-TW, YPEL3-DT, EIF1AD, FGD4, ENSG00000249249, ZNF25-DT, COL19A1, PDXDC2P-NPIPB14P, ARL6IP4, ENSG00000283023, SPMIP4, C9orf43, STAG3L3, LOC105374971, LPIN2, MED16, EXOSC10, MARCHF6, MSH5, STARD7, RNF185, WIZ, KIF22, LRFN4, AKAP2,
EPCIP-AS1, CTPS1, ZNF140, FBXO4, PELP1-DT, SNX8, LMNB1, SNRNP200, EBNA1BP2, ZNF567, ENSG00000233509, ENSG00000254699, OSTC, VTI1B, AC022098.4, ZC3H13, RIPK2, SUMF2, EPDR1, ENSG00000231584, OTUD1, ENSG00000258881, LTBR, MLLT10, TMEM87B,
TSLIG3B, NFAT5, BEND3, SF3A2, VPS35L, CDC73, ABCD2, NSD2, AGAP3, RAB3IP-DT, PKM, ATP6V1F, ARL4A, EDC4, TBC1D24, LOC124906209, TJAP1, CTDSP1, MRPL10, MINDY2-DT, SPDYA, HSPE1-MOB4, ENSG00000177822, MRPL45, PRTFDC1,
CEMP1, ADARB1, FANCL, RAB3IP, MGME1, POLR2G, GTF3C3, CYB561, ERICH6, CPNE7, CENPA, RNF19B, THBS3-AS1, WDR36, ANKRD13A, CTBP1, C2orf68, ZNF771, H3-3B, CCAR2, METTL2A, C1orf174, SOX12, ATF3, PPID,
EFTUD2, DHRS13, LINC01970, NAA25, EPC2, ULK3, ARHGEF11, AGA, ZNF382, BAD, MIR378D2HG, DAB1, BLOC1S6, METTL13, INTS6, ENSG00000283208, TMEM9B, PISD, TLK2, SLC33A2, ITGB3BP, IL1R1, RO60, SMCHD1, MSH3,
ENSG00000271474, DBIL5P, RAB10, SUPT4H1, SRRM2, CCDC82, KARS1, CT62, PIP5KL1, ARID1A, COX7A2, RHOF, SNAPC5, TSC22D4, TRIM41, PRKAB1, CKLF-CMTM1, SREK1, S100PBP, MRPS7, PTPRG-AS1, ENSG00000267264, FZD3, BLTP2, H4C4,
ARID3A, AC078802.1, AC004803.1, SNRPD1, AC116021.1, MIR574, KDM2B, SNHG11, FZD8, ENSG00000278013, CDK11A, HECTD1, TFAM, HDAC5, ANTXR2, MXRA7, ENSG00000279609, RFC1, PTK2B, DPYD, RPL22L1, COA5, EXOSC6, MIR6089, NUBPL,
AJUBA, PDE5A, DENND5B-AS1, ATP13A1, BECN1, RRAS, LRRC23, ALG3, GPBAR1, TJP3, WHSC1L2P, ENSG00000236519, SNAI1, MOB1A, AC051649.1, DIS3L, THEM4, PRKAR2B, DNAJB2, LRRC71, KMT2C, ENSG00000267699, CYTH3, H3C8, DCAF6,
GTF2H4, TRPC4AP, ENSG00000225506, NCOR2, PDRG1, OTUD7A, DNAJA2, LY6S-AS1, PMEPA1, KCNB1, TIGD5, DHX40, SLC25A40, ARL14EPL, MIS12, MACROD1, IGF2BP2, RNU6-1, COA1, ENSG00000268744, ENSG00000255513, CASP10, ITGB2, MIR1915HG, TCF3,
CASP9, MAN1B1, ENSG00000283528, PIGT, ENSG00000260498, TUBB3, CUL5, UBE3C, LINC01852, NEO1, RNU4-40P, ENSG00000249673, ACTR3B, LOC105369167, MIR5091, ETV3, NXF1, VMA22, IVD, ENSG00000267173, RBM25, RBM39, DYNLL1, SYNJ2, ZNF608,
ENSG00000164053, SUGT1P3, DBF4B, NAE1, THAP8, TM2D2, KRT8, UCHL5, TSLIG3C, AC103724.3, ATOSB, PRKCH, DPH1, LYPD5, RAB22A, SACS, MIR4710, NEBL, RNF111, CENPC, LRRC46, ZNF227, CNTRL, OGFOD2, LGI3,
ATAD5, NIBAN2, TIPIN, GRIA2, TYR, MRPL34, COA6-AS1, POGLUT1, ZNF514, ENSG00000235501, ENSG00000267142, CAND2, DDX19B, KDSR, RAB27A, FGFR4, NAP1L1, ATP5MJ, TNFAIP1, PPFIA4, TEX38, KCNN3, MCRIP2, FOCAD-AS1, ZNF627,
CARMIL1, ENSG00000279048, GNA13, CHD9, BCL9, CARD19, ATP6V1B2, SNUPN, CSTB, ENSG00000279161, C2orf42, CCDC66, P4HB, Z99943.1, CEP83, HIPK2, SLC9A5, TGFB1, CUL7, RAP1A, DIO2, PRR14, POLR2L, KIAA0319L, HSD11B2,
ITPRIPL2, STOM, GRK6, PPP1CA, VAC14, ZNF322, CMTR1, FAM117B, RASIP1, ETNK1-DT, ENSG00000279584, RPS2, ENSG00000236153, C2CD3, NT5DC3, PIK3R1, MAN2C1, TAF9, ZNF184, KLLN, MRPL21, LINC00680, TTC9-DT, PCNX4-DT, HIVEP1,
PTENP1-AS, CCT6P1, POLR3G, ZNF285, FMR1-AS1, ENSG00000232098, PRMT3, ENSG00000272869, CNBD2, CEP70, PTPN23-DT, MARCHF7, ACAP3, REEP2, AC242426.3, HAUS5, MGAT4B, LINC02985, SACK1D, CMPK1, VTRNA1-3, ENSG00000279901, TOMM22, BRMS1L, MAP1LC3A,
PPP1CB, TEX9, ELAPOR2, INKA1, RPAP3, INSYN2B, ICE2, TAFA2, MPDZ, SAMD11, ZNF75A, PRKD3-DT, RNVU1-27, EBI3, SAC3D1, DNAJC3-DT, FTSJ3, CDK6, ALDH18A1, DAP, ENSG00000263293, LDB1, ING5, ELOA, WDR45B,
MYDGF, ENSG00000254929, ZBTB1, CBFA2T2, OSTM1, RBM6, CRELD2, SPAST, FASN, TMEM201, LINC03011, NRN1L, COA6, ARMC7, TREX1, SCYL1, ZNF544, RNF138, CENPS-CORT, LAS1L, EEF1A2, HSD52, NMT1, TBX6, PRDX2,
ZFAND2B, PHLDA1, TNPO1, SPEN, ZNF321P, RPS6KC1, ATP1A1-AS1, UBR7, GARIN5A, RNU5E-6P, ENSG00000276087, CCDC142, CARS2, ENSG00000256725, CLIP2, RNF152, LAMTOR5, ERMAP, ZNF10, TACC3, RNASEK, SLC31A1, PRAME-AS, TLN1, AC131009.2,
INTS10, RANBP9, ZFYVE19, C16orf95-DT, NYAP1, MMP16, KCTD21-AS1, CTBP1-DT, ZNF563, TCP11L1, DPY30, C1QBP, DONSON, SLC9A1, MIX23, AC100778.2, PRMT9, ENSG00000245910, ENDOG, FBXO31, TIPRL, AARS2, APBA1, ZFAND6, ENSG00000270316,
CHIC2, MDH1, IBTK, AL353801.3, NME4, EP300, BLOC1S5-TXNDC5, OGFR, CDC25C, LOC124901355, ALG10B, SMIM15, INTS4, Z82244.2, CCDC6, LRATD2, AC012615.1, TIGD3, ENSG00000277830, NUP43, KLF3, EXD3, SLC38A6, PLEKHA5, ENSG00000224988,
ANLN, SLC30A6, RAP1B, TRIM5, NDST1, INKA2-AS1, ALPL, RBMS3, TRDMT1, CRAT, YTHDF2, TACO1, KIAA1143, CBX7, FER1L4, POMGNT1, FAM114A1, ENAH, TK1, ZNF283, TMED5, MRPL40, AQP11, PIGBOS1, PYROXD1,
VPS13B-DT, ACOX3, TMED1, SPAG1, KDM4D, CKMT2-AS1, TIMM17B, SDAD1P1, HOXC10, ZNF236, SCARNA16, STIP1, FAAP100, CDC42SE1, BCAS4, AC246680.1, YOD1, ADAMTS7P3, DNAJC21, TUBGCP3, RAD52, MT-CO1, CPQ, STMP1, KCNIP4,
GATA3, PLEKHH3, POLR1HASP, GLMP, OSGEPL1, LENG8-AS1, STAM2, CAPN7, SLC29A1, ZNF282, SCN9A, UBE2D4, SAXO5, ENSG00000219627, YBX1, FMC1-LUC7L2, SARAF, TEX22, FKBP15, POC1B-GALNT4, ARHGEF1, KIF15, LUC7L2, NDFIP2, ENSG00000272104,
ZNF786, PGS1, SEMA6D, ENSG00000243193, ZNF606, ZNF280B, CSNK1G3, NSL1, ENSG00000256248, PIGFP3, PKNOX1, CPNE8, EEF1E1, EFNB2, ESPNL, DHX29, TPRG1, ENSG00000257155, ZNF570, GCOM1, AACS, BRF1, PTPN12, RHCE, ABHD11,
LURAP1L-AS1, NAMPT-AS1, EML5, NBPF9, DELE1, PCOLCE, HTD2, CDK12, POLR2J4, C2, SET, PRDM4, GAB1, CDPF1, ENSG00000259251, ARRDC3-AS1, SESN1, ACADM, DHRS12, SEPTIN2, TEAD1, UQCC6, GUK1, PPP6R1, HSDL1,
DSTYK, ZNF790-AS1, ATP2A2, ENSG00000248925, PHF23, USP33, ENSG00000261514, ENSG00000272523, ACLY, UBE2E3, AC243829.1, FANK1, SAP30, ENHO, AGFG1, ENSG00000255517, GPR146, NSMCE4A, TSNAX-DT, GSTA4, EDRF1, CPB2-AS1, SSBP2, NDFIP2-AS1, AL139424.1,
NUCB2, PEX10, DNMT1, MTUS1, ZNF549, ENSG00000188002, ZNF454, FUZ, LRRC8D, ZNF606-AS1, KYAT1, SNRNP35, DUX4, HMGCL, SRR, LIPT2-AS1, CHCT1, PRMT2IP, ZNF213, ENSG00000273217, GON7, MIR3188, SDC4, GUSB, DCP1A,
ENSG00000283367, IRF2-DT, AK3, DHRS11, ADAM22, IMP3, ENSG00000144455, H3C12, ENSG00000231503, CKLF, RBM27-POU4F3, AC048341.2, PCSK5, LYPD6, BCLAF1P2, DCAF13, BTBD3, PRELID2, MTA1, RCBTB2, HUS1, CSNK1D, BTBD2, OXA1L-DT, BIN1,
KATNBL1, SIGMAR1, ENPP3, STX18, PBX3, TCEA1, CR1L, ZMPSTE24, SRXN1, ENSG00000111780, ENSG00000269961, ARL14EP, ASPSCR1, ACTR10, ADAMTS19, SLC1A4, DAGLB, ENSG00000253603, SLC33A1, UBE2G2, ZNF397, RNVU1-3, ENSG00000105889, ODAD1, SETD1B,
SPACA5, ZC3HAV1, ENSG00000266202, KIF2A, PKD1, MFF-DT, ARRB1, EXOC4, PDK3, ANKH, ZNF582-DT, TBC1D5, POLR2D, Z95114.4, ENSG00000254527, TTLL3, SIN3B, AL033528.2, TEDC2-AS1, AARD, RETREG2, ZNF41, RNF115, URI1, PPP1R18,
PRPF38B, APH1A, PRC1, MAPK8IP1, AC108134.2, SMG5, ENSG00000197912, SRSF10, ASNS, CHCHD3, PGAP1, BAZ1A, MBTPS1, MAPK8IP3, F3, DKKL1, ENSG00000278893, VGLL4, ATL3, ENSG00000270673, LIFR-AS1, BNIP3, KDM1B, ENSG00000282995, ENSG00000213888,
VASP, MYCBPAP, FAM162A, AC073842.2, NT5M, VEZT, ENSG00000258457, ENSG00000229582, SOCS7, ZNF525, RHNO1, POPDC1-AS1, WASH6P, ERP29, APPBP2, OXA1L, AC211476.2, RGS9, AC246787.2, NT5E, VPS4B, DRG2, ISLR2, SYNE4, ELOF1,
JOSD1, RECQL4, ENSG00000225039, SARM1, AC016556.1, RAB8B, KAZALD1, KIAA1614, EML6, UBR4, HEMK2, LOC102546299, MADCAM1, C14orf93, DGKZ, ZDHHC1P1, MIR153-1, BCAR3, LINC02175, TMEM94, CD46P1, NCBP3, LTBP4, NOD1, PRKD3,
TRIM4, ZNF566, TSNAX, GSK3B-DT, LACTB, POM121C, LINC00189, XPOTP1, ANG, ENSG00000277199, TEFM, ZNF8, SRSF8, ENSG00000249572, CPNE2, TNFRSF19, TMEM39A, ENSG00000272617, ANKRD18B, RCC1L, ENSG00000235887, ARL8B, ENSG00000235151, SLC30A9, TMEM33,
SEMA4B, CDKN1B, TMEM62, MICAL3, ENSG00000267059, M6PR, LOC124903667, SFT2D2, LRRC8A, ATP5MC2, DGAT1, CHD8, RNF44, KIF3A, ENSG00000253395, LINC02168, KCTD20, AC068205.1, MAIP1, NOP56, SGK1, FBXW4, LOC124904695, SAFB, BORCS7,
CMTM7, LSM5, ANKRD34A, RNF103, B4GALT5, ENSG00000259784, MAST2, GRK1, VKORC1L1, SCN4A, KGD4, ENSG00000278966, MT-TD, SNHG7, DNAJC27, ENSG00000197536, CABP4, PSRC1, NEURL2, AGPS-DT, OTUD6B, CEP57L1, AC064836.3, SLC39A14, PIGG,
CA11, NPHP3, MT-ATP8, TBC1D14, HROB, ENSG00000272524, RABGAP1L, GVQW3, SH3TC1, ENSG00000225969, ENSG00000272894, ENSG00000260282, AC008764.6, CKB, PSMB7, ENSG00000259171, MEIS2, SOCS3-DT, RUSF1-DT, ENSG00000260101, PRKDC, TLX2, TUBA3FP, RASSF8-AS1, RBM48,
SOCS1, TUT7, GUSBP5, SH3BGRL2, RAN, FAM13A, GORASP2, PTPN21, SOX2-OT, SNAP25, CCDC106, NTRK1, LCORL, NQO1-AS1, MBD6, SIVA1, BRD3, CD99, FAM199X, OTUD6B-AS1, KLHDC3, LOC124903629, COQ4, GPR137C, ZNF718,
CTDP1-DT, AC090630.1, C11orf68, TOX2, TVP23C, SBNO2, P3H4, ZNF839, ZNF266, MIR5696, FADS2, MINDY3, MFF, GALK1, SLC6A6, CEP97, ENSG00000283196, PPM1E, CFL2, AC009093.4, EXO5, IREB2, SEC24B, LINC01978, COPS6,
NRP1, RNF166, CNNM4, ENSG00000260338, ITGB7, RBBP4, UBE2B, CAD, ZNF670, SNRPA1-DT, QNG1, XPA, ZZZ3, FZD4-DT, SMDT1, MT-TY, ENSG00000248537, C9orf85, LOC124906712, UNC13A, RASSF4, CCDC34, GAR1, INTS14, EPB41,
TMEM230, CFAP410, PTENP1, ENSG00000237301, HLCS, C20orf141, AC242426.2, GPATCH8, KIAA1586, DNAJC3, AC009126.1, WDFY2, IFIH1, SMU1, ANKRD31, ENSG00000244573, ENSG00000232332, ENSG00000273674, ARF5, SAR1A, GANC, ENSG00000273154, CYP51A1, CLPTM1L, FSIP2,
ZNF799, ENSG00000275613, GAR1-DT, DCAKD, PON2, IL5, UBXN2B, CZIB-DT, AHSA2P, DIS3L-AS1, SNORD60, ENSG00000246560, MSI2, FBXO46, PCMTD2, ADAT3, HADHA, ELANE, LOC105371062, CLCN3, GNG2, OSBP2, ZFP90, SMIM20, POFUT3,
SLC12A2-DT, AC000035.1, PRPF31, LTBP1, PUSL1, NKIRAS2, FOCAD, C5orf24, PTBP2, IL15RA, EFCAB7, ZNF76, PARK7, LINC02377, MC1R, TMEM52, PHETA1, BEND6, BNIP3P1, AKAP10, LOC100419928, ORMDL1, HBEGF, ERBIN, AL161729.2,
EIF4ENIF1, TMEM18-DT, NACA, KCTD21, ENSG00000188185, NCAPD3, ENSG00000196295, CALM1, CYB561D1, METAP1D, C1orf74, GADD45GIP1, SRSF9, AC090844.2, HAUS5-DT, ZNF90, PSMD3, MED23, STAC2, GPSM3, SEPTIN7-DT, ENSG00000253882, GLRX5, NOXA1, CROCCP3,
LRRC17, NPL, RNF19A, AP001363.2, FAM86C1P, BTBD8, RAD51D, ABCE1, FAM53A, PIN1, HSD17B11, ARPC3, SOD1, ZNF675, ENSG00000258728, RBL2, PPWD1, CAAP1, RPS11, LASP1, ENSG00000264920, NDRG2, GLB1L, GCLM, FAM230E,
UBTF, UBN2, PPP4R3A, SNRNP70, STK25, AC093152.1, IMPA2, ZNF213-AS1, ENSG00000261242, OLFML3, AC008622.2, ENSG00000271741, ATP13A4, ZNF687, RPS14, APH1B, SLC35E3, ZNF180, MLXIPL, LINC00857, MED15, AHNAK, UBE2Z, ARHGAP23, ZNF143,
PNRC1-DT, AC021016.3, RAB8A, RER1, SGPP1, COL25A1, USP12, WNT10A, GALNT7, STX10, FAM163B, MIR4766, VTN, CALU, MYC, DHX35, SNORD55, NFYA, TAMM41, CYP51A1-AS1, METTL21A, SUCLG1, DMAP1, LSM14B, SMC4,
HNRNPUL2, ZNF354B, DNMT3B, CDKN2C, PDSS1, ENSG00000271849, MDFIC, UQCR11, ZSCAN16, METTL8, KPNA3
